Organism: Homo sapiens
Source: CellAge

Genes (475):
- SUV39H1: PMID 26160351
- TLR8: stress-induced senescence; PMID 25231413
- DKC1: oncogene-induced senescence; PMID 25732822
- P2RY14: PMID 28980705
- AKAP4 (A-kinase anchoring protein 4): PMID 26590805
- PLD2: PMID 25064843
- CBS: replicative senescence; PMID 23117410
- FERMT1: PMID 23278235
- SMG1: PMID 23324396
- MTHFD2: PMID 32264951
- PATZ1: PMID 22052190
- ILK: PMID 26176204
- PRKN: stress-induced senescence; PMID 25714760
- ORC1: replicative senescence; PMID 28216383
- RAN: PMID 23160023
- HOXA9: oncogene-induced senescence; PMID 23455154
- ATP6V0A2: PMID 26611489
- LGALS3: PMID 24971481
- KDM5B (lysine demethylase 5B): PMID 23354547
- SMC1A: PMID 27731420
- DPY30 (dpy-30 histone methyltransferase complex regulatory subunit): PMID 23872946
- DUSP3 (dual specificity phosphatase 3): PMID 16604064
- AKT1S1: oncogene-induced senescence; PMID 24704832
- S100A6: PMID 23095053
- DNMT1 (DNA methyltransferase 1): PMID 21572997
- MTDH: PMID 28923415
- WRN: oncogene-induced senescence; PMID 12842909
- NUAK2 (NUAK family kinase 2): oncogene-induced senescence; PMID 21460252
- SIRT1: PMID 18320031
- HIVEP1: PMID 18852884
- ELOA: PMID 32264951
- TWIST1: oncogene-induced senescence; PMID 24974259
- CBX5: PMID 26160351
- INCENP: oncogene-induced senescence; PMID 28806777
- MAEL: oncogene-induced senescence; PMID 27926513
- TNFSF13: PMID 19466596
- UBE2V1: PMID 30224375
- DDIT4: replicative senescence; PMID 22627671
- YAP1: replicative senescence; PMID 23576552
- ZMYND11: PMID 17721438
- BCL6: replicative senescence; PMID 11914273
- CSNK2A1: replicative senescence; PMID 16442104
- RNASEH2A: stress-induced senescence; PMID 30532030
- TWIST2: oncogene-induced senescence; PMID 24974259
- MIF: stress-induced senescence; PMID 24274936
- EIF4EBP1: oncogene-induced senescence; PMID 19878875
- YWHAZ: PMID 25412315
- CUL4B: stress-induced senescence; PMID 25464270
- WNT2: PMID 17643369
- BTG3: oncogene-induced senescence; PMID 22020331
- BMI1: replicative senescence; PMID 12482990
- ZMPSTE24: replicative senescence; PMID 24101728
- ESPL1: oncogene-induced senescence; PMID 28806777
- ZEB1: oncogene-induced senescence; PMID 27965283
- SAT2: PMID 26611489
- PDCD11: oncogene-induced senescence; PMID 25732822
- PPP1R13B: stress-induced senescence; PMID 22068052
- YY1: PMID 18558095
- TFDP1 (transcription factor Dp-1): PMID 22012588
- NBR1: stress-induced senescence; PMID 30260700
- POT1: replicative senescence; PMID 15657433
- HIF1A: stress-induced senescence; PMID 26057707
- UBE2V2: PMID 30224375
- FOXM1: PMID 25071344
- BLVRA: stress-induced senescence; PMID 21099244
- P3H1: stress-induced senescence; PMID 26206181
- CDC7: oncogene-induced senescence; PMID 28806777
- FERMT2: PMID 31308359
- GRSF1: stress-induced senescence; PMID 30944385
- ENDOG: PMID 20211237
- EZH2: stress-induced senescence; PMID 24588771
- SMAD6: stress-induced senescence; PMID 19269967
- ZMAT3: PMID 23085987
- RAD21: PMID 26529363
- NEK9: oncogene-induced senescence; PMID 29112787
- SIRT2: PMID 25924011
- TPR: PMID 21811608
- TOPBP1: oncogene-induced senescence; PMID 21149450
- TPX2: PMID 28638452
- TRPM7: replicative senescence; PMID 22166235
- KDM4C: oncogene-induced senescence; PMID 29438700
- HSP90AA1 (heat shock protein 90 alpha family class A member 1): oncogene-induced senescence; PMID 27793846
- ILF3: PMID 23117626
- LMNB1: oncogene-induced senescence; PMID 22155925
- LPAR3: PMID 27641212
- CDH1: oncogene-induced senescence; PMID 19477924
- PSMA2: oncogene-induced senescence; PMID 28806777
- HMGB1: PMID 25051367
- YWHAB: oncogene-induced senescence; PMID 28116547
- CCND3 (cyclin D3): PMID 20113529
- YEATS4: PMID 24170126
- SRC: stress-induced senescence; PMID 16204065
- NEK2: PMID 32264951
- NFE2L2: PMID 20068043
- SRSF2: stress-induced senescence; PMID 30026406
- AURKB (aurora kinase B): PMID 22024481
- CDCA2: stress-induced senescence; PMID 24905922
- APEX1: replicative senescence; PMID 29750271
- HSF1 (heat shock transcription factor 1): stress-induced senescence; PMID 22510478
- ATF3: stress-induced senescence; PMID 25046976
- ANXA5: stress-induced senescence; PMID 22728018
- MARCHF5: stress-induced senescence; PMID 20103533
- HMGCR: stress-induced senescence; PMID 29030460
- SRSF3: replicative senescence; PMID 22777358
- MSN: PMID 20376899
- ZNF148: PMID 19583777
- CIT: oncogene-induced senescence; PMID 28806777
- TRA2B: PMID 27043659
- PAPSS2: PMID 26250908
- GTSE1 (G2 and S-phase expressed 1): stress-induced senescence; PMID 30961661
- MTOR: stress-induced senescence; PMID 31219803
- TSC22D1: oncogene-induced senescence; PMID 21448135
- ELAVL1: replicative senescence; PMID 29584879
- OGG1: oncogene-induced senescence; PMID 24618719
- ALDH2: stress-induced senescence; PMID 30538807
- NPM1: oncogene-induced senescence; PMID 23536448
- WSB1 (WD repeat and SOCS box containing 1): oncogene-induced senescence; PMID 27958289
- DNMT3B: PMID 21572997
- ZDHHC3: stress-induced senescence; PMID 29055014
- MDM2: PMID 25803170
- SENP1: PMID 18616636
- MAGOHB: stress-induced senescence; PMID 26206181
- RNASEH2B: stress-induced senescence; PMID 30532030
- MCM7: PMID 32264951
- RACK1: PMID 29048616
- PIR: stress-induced senescence; PMID 21514450
- BUB1 (BUB1 mitotic checkpoint serine/threonine kinase): oncogene-induced senescence; PMID 17488820
- HNRNPA1: PMID 31257225
- ZNF217: replicative senescence; PMID 11245413
- ATG4D: PMID 30352807
- MYCN (MYCN proto-oncogene, bHLH transcription factor): stress-induced senescence; PMID 29022893
- COX5B: PMID 26506233
- EGFR: PMID 25504754
- UBE2I: oncogene-induced senescence; PMID 29773808
- KIF20A: stress-induced senescence; PMID 25961928
- NFKB2: PMID 25255445
- SETD1A: PMID 31253781
- CDK4: replicative senescence; PMID 12082615
- XIAP (X-linked inhibitor of apoptosis): stress-induced senescence; PMID 22760199
- CALR: PMID 25378661
- MYBL2 (MYB proto-oncogene like 2): oncogene-induced senescence; PMID 17182682
- E2F3: PMID 22354972
- PRKDC: stress-induced senescence; PMID 22009179
- KDM1A: oncogene-induced senescence; PMID 29438700
- EHMT2: PMID 25595900
- CIP2A: PMID 18559589
- SOX4: stress-induced senescence; PMID 27446439
- PAX8: replicative senescence; PMID 21602887
- INPP4B (inositol polyphosphate-4-phosphatase type II B): PMID 19647222
- UBE2N: PMID 30224375
- KIFC1 (kinesin family member C1): PMID 23318213
- HDAC3: PMID 18558095
- TPP1: stress-induced senescence; PMID 27559927
- ZNF207: PMID 25918225
- DIDO1: PMID 26611489
- GRPR: PMID 26780458
- SIX1: oncogene-induced senescence; PMID 26500063
- SNAI1: PMID 20397042
- OPA1: PMID 17545159
- SYT7: PMID 30647108
- ABCC6: PMID 28536638
- LOXL2: stress-induced senescence; PMID 24113189
- PSMD14: PMID 19732767
- PYGL: PMID 23177934
- HELLS: replicative senescence; PMID 19561196
- FOXP1: replicative senescence; PMID 28240601
- BCL2L1 (BCL2 like 1): oncogene-induced senescence; PMID 28948203
- PSMA5: oncogene-induced senescence; PMID 28806777
- BCL3: PMID 25255445
- ACER2: stress-induced senescence; PMID 29229990
- MYBBP1A (MYB binding protein 1a): stress-induced senescence; PMID 25543088
- DUSP21: PMID 23929653
- CTH: stress-induced senescence; PMID 23353821
- ERCC1: PMID 24964749
- ALKBH3: PMID 21285982
- MORF4L1: stress-induced senescence; PMID 31219803
- DOT1L: PMID 22190683
- MAF (MAF bZIP transcription factor): stress-induced senescence; PMID 26496036
- AKT3: stress-induced senescence; PMID 26972278
- OXTR: stress-induced senescence; PMID 31219803
- ATF7IP: stress-induced senescence; PMID 23935871
- PON1: PMID 22897574
- AGR2: oncogene-induced senescence; PMID 22467239
- CDK2AP1: PMID 25785833
- MET: PMID 25726528
- SDC1: PMID 25462564
- CDK1: PMID 23324396
- DDAH2: PMID 24764313
- DICER1: stress-induced senescence; PMID 26990999
- SUPT5H: oncogene-induced senescence; PMID 19210550
- BUB1B: oncogene-induced senescence; PMID 28806777
- SENP7: PMID 18616636
- SLC25A5: stress-induced senescence; PMID 25220407
- ASAH1: PMID 28785021
- FSCN1: stress-induced senescence; PMID 26058854
- TRDMT1: replicative senescence; PMID 28843151
- ENO1: oncogene-induced senescence; PMID 18852884
- TTK: PMID 27618777
- KL: replicative senescence; PMID 17014852
- CBX8: PMID 17332741
- EPHA5: stress-induced senescence; PMID 25623065
- TBX2: replicative senescence; PMID 15781639
- RASSF4: oncogene-induced senescence; PMID 24334454
- NAMPT: replicative senescence; PMID 17307730
- PPARGC1A: stress-induced senescence; PMID 26244551
- MEIS2: PMID 30975979
- PES1: oncogene-induced senescence; PMID 25732822
- RBX1: PMID 19509229
- PARP1: PMID 29590171
- GMPS: PMID 27939741
- SUZ12 (SUZ12 polycomb repressive complex 2 subunit): oncogene-induced senescence; PMID 23455154
- MAP2K3: PMID 23324396
- GPC3: replicative senescence; PMID 21847365
- NUTF2: PMID 29970603
- TERF2: replicative senescence; PMID 16539655
- NSUN2: stress-induced senescence; PMID 26687548
- RACGAP1: oncogene-induced senescence; PMID 27216196
- LIN9: oncogene-induced senescence; PMID 21860417
- UTP6: oncogene-induced senescence; PMID 25732822
- MUC4: oncogene-induced senescence; PMID 24747969
- BRIP1: oncogene-induced senescence; PMID 22137763
- ARID3A: oncogene-induced senescence; PMID 11812999
- TLR4: PMID 30790400
- PINK1: stress-induced senescence; PMID 29890141
- MRTFA: oncogene-induced senescence; PMID 23853104
- JPT1: PMID 31257225
- STUB1: stress-induced senescence; PMID 28232384
- ALDOA: oncogene-induced senescence; PMID 28806777
- UBE3A: oncogene-induced senescence; PMID 22689861
- MED12: PMID 31072327
- HAUS4 (HAUS augmin like complex subunit 4): PMID 32264951
- FBXO5 (F-box protein 5): oncogene-induced senescence; PMID 17875940
- BCL11B: PMID 26096706
- PPIB: oncogene-induced senescence; PMID 24272483
- UBE2C: PMID 29904125
- HS2ST1: stress-induced senescence; PMID 26250908
- HSPB1: stress-induced senescence; PMID 18089808
- KDM2B: replicative senescence; PMID 21757686
- HNRNPD: stress-induced senescence; PMID 27596953
- PPM1D: PMID 19544416
- FNTB: stress-induced senescence; PMID 29030460
- CNOT6L: PMID 21233283
- ASPH: PMID 26683595
- GRN: PMID 26600492
- BIRC5: oncogene-induced senescence; PMID 27531889
- VDR: oncogene-induced senescence; PMID 27041576
- CUX1: oncogene-induced senescence; PMID 24618719
- CKAP2: PMID 32264951
- TGFB2: oncogene-induced senescence; PMID 30971692
- NANOG: replicative senescence; PMID 26795560
- CDC45: oncogene-induced senescence; PMID 28806777
- NEK6: PMID 21099361
- HNRNPAB: PMID 32264951
- FIS1: PMID 17545159
- KIF2C: PMID 23098759
- ANLN: PMID 27863473
- HMGB3: PMID 27774979
- TACC3: stress-induced senescence; PMID 20729911
- BMS1: oncogene-induced senescence; PMID 25732822
- RCC1: stress-induced senescence; PMID 26864624
- CDK2: oncogene-induced senescence; PMID 25149358
- NR1H2: stress-induced senescence; PMID 24398515
- ECT2: oncogene-induced senescence; PMID 28806777
- TRRAP: oncogene-induced senescence; PMID 28806777
- LIMA1: stress-induced senescence; PMID 26206181
- TGFBR1: PMID 30971692
- FXN: PMID 24860428
- RECQL4: PMID 29229926
- G6PD: stress-induced senescence; PMID 10980404
- FLT1: PMID 18583712
- ATM: replicative senescence; PMID 9312059
- DTL: PMID 29606879
- MAPK9: oncogene-induced senescence; PMID 20354187
- PRKAA2: stress-induced senescence; PMID 26890602
- HAS1: stress-induced senescence; PMID 31219803
- PRMT6: PMID 22987071
- FDPS (farnesyl diphosphate synthase): stress-induced senescence; PMID 29030460
- RAD51C: stress-induced senescence; PMID 26820992
- CHAF1B: oncogene-induced senescence; PMID 28806777
- SOD1: PMID 12871978
- FOXQ1: PMID 29500491
- RRAD: stress-induced senescence; PMID 20460530
- SKP2: oncogene-induced senescence; PMID 20237562
- CCNA2: oncogene-induced senescence; PMID 28806777
- PTPN6: PMID 26215037
- CNOT6: PMID 26792405
- WWP1: replicative senescence; PMID 21795702
- CTNNAL1: oncogene-induced senescence; PMID 21278790
- FBXW11: PMID 31406304
- NACC1: stress-induced senescence; PMID 28599472
- ATG7: oncogene-induced senescence; PMID 19279323
- TEAD4: oncogene-induced senescence; PMID 28759040
- SMAD2: PMID 30971692
- CTSD: PMID 26657266
- EIF2AK3: PMID 22548801
- HDAC4: replicative senescence; PMID 26414199
- DEPTOR (DEP domain containing MTOR interacting protein): PMID 25568666
- SMC2: PMID 25474630
- SMARCA2: PMID 23872584
- AKTIP (AKT interacting protein): replicative senescence; PMID 27512140
- GSK3B: PMID 18782348
- UHRF1: oncogene-induced senescence; PMID 28394343
- DEK: replicative senescence; PMID 16254365
- PPM1B: PMID 24674756
- STN1: replicative senescence; PMID 22964711
- MMP7: PMID 18207346
- HYOU1 (hypoxia up-regulated 1): stress-induced senescence; PMID 23757447
- NCAPG2: PMID 25474630
- TFG: PMID 21809350
- WT1: oncogene-induced senescence; PMID 20972333
- GGCT: oncogene-induced senescence; PMID 27658708
- TERT: replicative senescence; PMID 9454332
- ME2: stress-induced senescence; PMID 25994759
- DIRAS3: PMID 28316325
- EPAS1: stress-induced senescence; PMID 26057707
- CD28: replicative senescence; PMID 24231352
- HDAC2: PMID 17409421
- RHOA: oncogene-induced senescence; PMID 19147561
- NF1: oncogene-induced senescence; PMID 25824590
- RBP2: PMID 19850045
- EPHA3: PMID 23324396
- IRAK4: stress-induced senescence; PMID 25231413
- PTK2: PMID 30761269
- NHEJ1: replicative senescence; PMID 28369633
- AKR1B1: stress-induced senescence; PMID 21182935
- BRCA1: stress-induced senescence; PMID 19372557
- KDR: PMID 26420897
- SLC16A7: PMID 22964484
- RECK: PMID 20407016
- GMNN: stress-induced senescence; PMID 23142824
- RUVBL2: replicative senescence; PMID 22341977
- BAZ1A: PMID 31085244
- MUS81: replicative senescence; PMID 27255997
- TRPM8 (transient receptor potential cation channel subfamily M member 8): replicative senescence; PMID 22555807
- BECN1: PMID 29991800
- SIRT3: stress-induced senescence; PMID 23494737
- CARM1: replicative senescence; PMID 23837869
- PELP1: oncogene-induced senescence; PMID 24967003
- DHX9: replicative senescence; PMID 24990949
- MDK (midkine): stress-induced senescence; PMID 31219803
- LAMP2: PMID 21858089
- MDH1: PMID 22971926
- RAD23B: PMID 24823364
- LATS1: PMID 23324396
- LIN54: oncogene-induced senescence; PMID 21860417
- SGK1: replicative senescence; PMID 26230157
- NRF1: PMID 30486409
- RRM1: oncogene-induced senescence; PMID 28806777
- FOXO3: PMID 15741276
- CYB5R3: PMID 24450884
- ATG12: PMID 21858089
- PRMT1: PMID 30741995
- FGF21: stress-induced senescence; PMID 31178962
- PLK1: replicative senescence; PMID 23525475
- CBX7 (chromobox 7): replicative senescence; PMID 14647293
- SIRT7: stress-induced senescence; PMID 24885964
- SYT1: PMID 30647108
- TEAD1: oncogene-induced senescence; PMID 28759040
- RAPGEF4: PMID 24169561
- NLK: PMID 23144700
- EPOR: stress-induced senescence; PMID 25544764
- MEF2A: stress-induced senescence; PMID 31182679
- SAMHD1: replicative senescence; PMID 24445253
- PDCD4: replicative senescence; PMID 30687637
- CDC25A (cell division cycle 25A): PMID 32264951
- MCL1: stress-induced senescence; PMID 22451485
- HDAC7: stress-induced senescence; PMID 21120446
- CDK6: replicative senescence; PMID 12082615
- EIF4G2: PMID 24497838
- FXR1: replicative senescence; PMID 27606879
- NUDT5: oncogene-induced senescence; PMID 23581889
- TP53I3: stress-induced senescence; PMID 28259183
- PTEN: PMID 30337688
- KRT19: PMID 27863477
- MYLK: PMID 23324396
- MDC1: replicative senescence; PMID 17158742
- CRISPLD2: stress-induced senescence; PMID 31219803
- BRD4: PMID 29434197
- SIRT6: replicative senescence; PMID 25819580
- SLC52A1: stress-induced senescence; PMID 27545311
- RBBP4: PMID 26491019
- RRAS2: PMID 29440281
- RANBP9: stress-induced senescence; PMID 26943034
- WIPI1: PMID 30352807
- DUSP6: oncogene-induced senescence; PMID 25499223
- RRM2: oncogene-induced senescence; PMID 23249808
- MKRN1: PMID 19536131
- HSPA1A: PMID 17332370
- ATP6V0C: PMID 30352807
- LOX: stress-induced senescence; PMID 24113189
- CLU: stress-induced senescence; PMID 31376806
- ZFX: PMID 24228108
- PHB2: PMID 29307834
- SPHK1: replicative senescence; PMID 30885289
- GSK3A: PMID 24396695
- CENPA: PMID 20160010
- CLPP: stress-induced senescence; PMID 30878663
- CTSB: PMID 30352807
- KCNJ12: stress-induced senescence; PMID 20841375
- SELENOH: stress-induced senescence; PMID 25336634
- NEK1: PMID 23324396
- TXN (thioredoxin): PMID 20074557
- TBK1: PMID 24487029
- PRPF19: replicative senescence; PMID 16388800
- KIF11: oncogene-induced senescence; PMID 28806777
- PSMB1: oncogene-induced senescence; PMID 28806777
- SPAG9: PMID 27449044
- LCN2: stress-induced senescence; PMID 24452457
- RPS9: PMID 20221446
- MAP4K1 (mitogen-activated protein kinase kinase kinase kinase 1): PMID 23324396
- ATG5: oncogene-induced senescence; PMID 19279323
- IMMT: PMID 32264951
- MMP9 (matrix metallopeptidase 9): PMID 17510426
- DGCR8: PMID 23773483
- YBX1: replicative senescence; PMID 29712925
- DDB1: oncogene-induced senescence; PMID 28806777
- RBM39: oncogene-induced senescence; PMID 24876127
- NBN: stress-induced senescence; PMID 24141789
- SRF: PMID 20096952
- CLSPN: oncogene-induced senescence; PMID 30796221
- MYD88: stress-induced senescence; PMID 25231413
- CSNK1A1: PMID 23324396
- MRTFB: oncogene-induced senescence; PMID 23853104
- CDCA4 (cell division cycle associated 4): PMID 32264951
- CYP26A1 (cytochrome P450 family 26 subfamily A member 1): stress-induced senescence; PMID 26058854
- TIMELESS: oncogene-induced senescence; PMID 30100061
- ANAPC1: PMID 25255445
- MAD2L1: PMID 22170163
- NIPA2: PMID 32264951
- HNRNPA3: replicative senescence; PMID 24823364
- CPT1C (carnitine palmitoyltransferase 1C): PMID 30070697
- SMARCA4: replicative senescence; PMID 20697355
- ME1: stress-induced senescence; PMID 25994759
- ESR1: oncogene-induced senescence; PMID 27259243
- NTN4: stress-induced senescence; PMID 24265816
- VEGFA: replicative senescence; PMID 9160882
- IL24: stress-induced senescence; PMID 29749438
- NEDD4: oncogene-induced senescence; PMID 23549616
- DUSP16: PMID 26381291
- TYMS: oncogene-induced senescence; PMID 23249808
- PSMB5: replicative senescence; PMID 24393841
- MYC: oncogene-induced senescence; PMID 16537449
- LBR: stress-induced senescence; PMID 30615890
- PRKD2: oncogene-induced senescence; PMID 24463355
- PHGDH: PMID 30250195
- XPC: stress-induced senescence; PMID 20403967
- CEBPG: oncogene-induced senescence; PMID 23775115
- BAG3: PMID 25412315
- AURKA: PMID 23324396
- RRM2B: PMID 23139867
- LNCTAM34A: replicative senescence; PMID 29593331
- MECP2 (methyl-CpG binding protein 2): replicative senescence; PMID 20065105
- FOS: PMID 1560044
- AGO2: oncogene-induced senescence; PMID 25175024
- ACLY (ATP citrate lyase): PMID 25367309
- GAPDH: stress-induced senescence; PMID 21749859
- WEE1: oncogene-induced senescence; PMID 28806777
- DNMT3A: stress-induced senescence; PMID 20473858
- GLI1: PMID 29930746
- USP1 (ubiquitin specific peptidase 1): oncogene-induced senescence; PMID 27160904
- MCAM: replicative senescence; PMID 26941359
- MAGEA2: oncogene-induced senescence; PMID 22117195
- TBX3: oncogene-induced senescence; PMID 24876127
- MCM3AP: PMID 19686285
- HSPA2: PMID 15741319
- HJURP: PMID 23292286
- HMGB2: oncogene-induced senescence; PMID 27799366
- JUN: stress-induced senescence; PMID 17126817
- PARK7: PMID 28600848
- ID1: replicative senescence; PMID 12177246
- SMARCD1 (SWI/SNF related BAF chromatin remodeling complex subunit D1): PMID 28868154
- WNT7B: PMID 30971692
- HSPA5: stress-induced senescence; PMID 24756776
- CCNB1: PMID 30069972
- HSP90AB1 (heat shock protein 90 alpha family class B member 1): oncogene-induced senescence; PMID 27793846

Gene list: Genes that inhibit cellular senescence
